FAM131B (Homo sapiens): relations recorded in curated interaction databases

FAM131B interacts with ACD (IntAct/BioGRID) [PMID 21044950]; ADAM33 (BioGRID) [PMID 28514442, 33961781]; ADCK1 (IntAct/BioGRID) [PMID 28514442, 33961781]; ADGRG5 (BioGRID) [PMID 28514442, 33961781]; AFDN (BioGRID) [PMID 34079125]; AP1B1 (BioGRID) [PMID 28514442, 33961781]; AP2A1 (BioGRID) [PMID 28514442]; AP2A2 (BioGRID) [PMID 28514442, 33961781]; ARF5 (BioGRID) [PMID 35844135]; ARF6 (BioGRID) [PMID 34079125]; ARFGEF2 (IntAct/BioGRID) [PMID 28514442, 33961781]; ARL13B (BioGRID) [PMID 35844135]; ARL14 (BioGRID) [PMID 35844135]; ARL4C (BioGRID) [PMID 35844135]; ASIC4 (BioGRID) [PMID 28514442, 33961781]; ATG16L1 (BioGRID) [PMID 37689310]; ATP6V0A1 (IntAct/BioGRID) [PMID 28514442]; ATP6V0A2 (IntAct/BioGRID) [PMID 28514442]; AURKA (IntAct/BioGRID) [PMID 28514442, 33961781]; B3GAT1 (BioGRID) [PMID 34079125]; BET1 (BioGRID) [PMID 29568061]; BLTP3A (IntAct/BioGRID) [PMID 28514442, 33961781]; BRICD5 (BioGRID) [PMID 33961781]; C11orf52 (BioGRID) [PMID 34079125]; CACHD1 (IntAct/BioGRID) [PMID 28514442, 33961781].
FAM131B interacts with CAV1 (BioGRID) [PMID 34079125]; CCDC8 (BioGRID) [PMID 24711643]; CCNF (BioGRID) [PMID 36114006]; CD1B (BioGRID) [PMID 26186194]; CDC42 (BioGRID) [PMID 31871319]; CDC6 (IntAct/BioGRID) [PMID 28514442, 33961781]; CDH1 (BioGRID) [PMID 25468996]; CHRNA4 (BioGRID) [PMID 33961781]; CHRNB2 (BioGRID) [PMID 33961781]; CHRNB4 (BioGRID) [PMID 33961781]; CHST5 (BioGRID) [PMID 33961781]; CLDN4 (BioGRID) [PMID 36237976]; CLEC2D (BioGRID) [PMID 28514442, 33961781]; CLEC4A (BioGRID) [PMID 33961781]; CRYAA (BioGRID) [PMID 24453475]; CXADR (BioGRID) [PMID 34079125]; DDX39A (BioGRID) [PMID 32393512]; DIRAS3 (BioGRID) [PMID 34079125]; DNAJC5 (BioGRID) [PMID 33957083]; DNAJC5B (BioGRID) [PMID 33957083]; DNPEP (BioGRID) [PMID 33961781]; DTX2 (BioGRID) [PMID 35198878]; EBAG9 (BioGRID) [PMID 34079125]; EGFR (BioGRID) [PMID 24797263, 35384245]; EPB41L4A (BioGRID) [PMID 34079125].
FAM131B interacts with EPHA4 (BioGRID) [PMID 35384245]; EPHA7 (BioGRID) [PMID 35384245]; EPHB2 (BioGRID) [PMID 35384245]; EPHB6 (BioGRID) [PMID 35384245]; EPS15 (BioGRID) [PMID 28514442, 33961781]; EPS15L1 (BioGRID) [PMID 28514442, 33961781]; ERGIC1 (BioGRID) [PMID 34079125]; ESR1 (BioGRID) [PMID 31527615]; ESR2 (BioGRID) [PMID 29509190]; EZR (BioGRID) [PMID 34079125]; FGFR1 (BioGRID) [PMID 35384245]; FGFR4 (BioGRID) [PMID 35384245]; FLOT1 (BioGRID) [PMID 34079125]; FNTB (IntAct/BioGRID) [PMID 28514442]; GABRE (BioGRID) [PMID 26186194]; GGT7 (BioGRID) [PMID 28514442, 33961781]; GJA1 (BioGRID) [PMID 34079125]; GJD3 (BioGRID) [PMID 34079125]; GNPAT (IntAct/BioGRID) [PMID 28514442, 33961781]; H2BC9 (BioGRID) [PMID 30021884]; HFE (BioGRID) [PMID 33961781]; HPN (BioGRID) [PMID 33961781]; HRAS (BioGRID) [PMID 30194290, 30442766, 30639242]; HTR3A (BioGRID) [PMID 33961781]; HTR3C (BioGRID) [PMID 26186194].
FAM131B interacts with IL9R (BioGRID) [PMID 26186194, 28514442, 33961781]; ITFG1 (BioGRID) [PMID 25437307]; ITSN1 (BioGRID) [PMID 28514442, 33961781]; KCNK16 (BioGRID) [PMID 26186194]; KIR2DL1 (BioGRID) [PMID 33961781]; KRAS (BioGRID) [PMID 30194290, 30442766, 30639242, 34079125]; LAMP1 (BioGRID) [PMID 29568061, 34079125]; LAMP2 (BioGRID) [PMID 34079125]; LAMP3 (BioGRID) [PMID 34079125]; LAMTOR1 (BioGRID) [PMID 34079125]; LCK (BioGRID) [PMID 34079125]; LDLRAD1 (BioGRID) [PMID 33961781]; LMBR1L (BioGRID) [PMID 31073040]; LSMEM2 (BioGRID) [PMID 33961781]; LTK (BioGRID) [PMID 35384245]; LYN (BioGRID) [PMID 34079125]; MAPKAPK5 (BioGRID) [PMID 21988832]; MARCHF3 (BioGRID) [PMID 32614325]; MARCHF4 (BioGRID) [PMID 32614325]; MARCHF8 (BioGRID) [PMID 32614325]; MARCKS (BioGRID) [PMID 34079125]; MBLAC2 (IntAct/BioGRID) [PMID 28514442, 33961781]; MCOLN3 (BioGRID) [PMID 26186194]; MED23 (BioGRID) [PMID 25281560]; MICU1 (IntAct/BioGRID) [PMID 28514442].
FAM131B interacts with MTNAP1 (IntAct/BioGRID) [PMID 28514442, 33961781]; MYO9B (IntAct/BioGRID) [PMID 28514442]; NCAPH2 (IntAct/BioGRID) [PMID 28514442, 33961781]; NCOA1 (IntAct/BioGRID) [PMID 28514442, 33961781]; NFKB1 (BIND) [PMID 9865693]; NFKBIA (BIND) [PMID 9865693]; NRAS (BioGRID) [PMID 30194290, 30442766]; NRG1 (BioGRID) [PMID 26186194, 28514442, 33961781]; NTRK2 (BioGRID) [PMID 35384245]; NTRK3 (BioGRID) [PMID 35384245]; NUP50 (BioGRID) [PMID 35831314]; OCLN (BioGRID) [PMID 34079125]; OGT (BioGRID) [PMID 32994395]; OVOL2 (BioGRID) [PMID 35896951]; PARD3 (BioGRID) [PMID 34079125]; PARL (BioGRID) [PMID 33961781]; PCDHAC2 (BioGRID) [PMID 28514442, 33961781]; PCDHB1 (BioGRID) [PMID 33961781]; PCDHB7 (BioGRID) [PMID 33961781]; PCDHGC4 (BioGRID) [PMID 33961781]; PKHD1 (BioGRID) [PMID 34079125]; PLEKHA1 (BioGRID) [PMID 33961781]; PLEKHA4 (BioGRID) [PMID 31091453]; PLK1 (IntAct/BioGRID) [PMID 28514442, 33961781]; PLK4 (BioGRID) [PMID 27872092].
FAM131B interacts with POT1 (IntAct/BioGRID) [PMID 21044950]; PRKACA (BioGRID) [PMID 33957083]; PRNP (BioGRID) [PMID 36543142]; PRR14L (BioGRID) [PMID 33961781]; PRXL2A (IntAct/BioGRID) [PMID 28514442, 33961781]; PTGER3 (BioGRID) [PMID 26186194]; PTH2R (BioGRID) [PMID 33961781]; PTPRO (BioGRID) [PMID 28675297]; RAB11A (BioGRID) [PMID 34079125]; RAB2A (BioGRID) [PMID 34079125]; RAB35 (BioGRID) [PMID 34079125]; RAB3B (BioGRID) [PMID 34079125]; RAB5A (BioGRID) [PMID 34079125]; RAB5C (BioGRID) [PMID 34079125]; RAB9A (BioGRID) [PMID 34079125]; RAC1 (BioGRID) [PMID 31871319]; RAC2 (BioGRID) [PMID 31871319]; RAC3 (BioGRID) [PMID 31871319]; RALBP1 (BioGRID) [PMID 28514442, 33961781]; RARG (BioGRID) [PMID 21988832]; RDX (BioGRID) [PMID 35831314]; REPS1 (BioGRID) [PMID 28514442, 33961781]; RHOA (BioGRID) [PMID 31871319]; RHOB (BioGRID) [PMID 31871319, 34079125]; RHOC (BioGRID) [PMID 31871319].
FAM131B interacts with RHOD (BioGRID) [PMID 31871319]; RHOF (BioGRID) [PMID 31871319]; RHOG (BioGRID) [PMID 31871319]; RHOH (BioGRID) [PMID 31871319]; RHOJ (BioGRID) [PMID 31871319]; RHOQ (BioGRID) [PMID 31871319]; RHOU (BioGRID) [PMID 31871319]; RHOV (BioGRID) [PMID 31871319]; RND1 (BioGRID) [PMID 31871319]; RND2 (BioGRID) [PMID 31871319]; RND3 (BioGRID) [PMID 31871319]; RNF128 (BioGRID) [PMID 32614325]; RNF149 (BioGRID) [PMID 33961781]; RNF4 (BioGRID) [PMID 29180619]; ROR1 (BioGRID) [PMID 35384245]; ROR2 (BioGRID) [PMID 35384245]; RPN1 (BioGRID) [PMID 32788342]; SCAP (BioGRID) [PMID 33961781]; SEH1L (IntAct/BioGRID) [PMID 28514442]; SFN (BioGRID) [PMID 15778465, 36931259]; SLC25A14 (BioGRID) [PMID 33961781]; SLC25A15 (IntAct/BioGRID) [PMID 28514442, 33961781]; SLC25A16 (IntAct/BioGRID) [PMID 28514442, 33961781]; SLC25A6 (IntAct/BioGRID) [PMID 28514442]; SMAD3 (BioGRID) [PMID 33961781].
FAM131B interacts with SMAD4 (BioGRID) [PMID 31932471]; SMAD5 (BioGRID) [PMID 28514442, 33961781]; SMIM5 (BioGRID) [PMID 33961781]; SPINT2 (BioGRID) [PMID 26186194, 28514442, 33961781]; ST14 (BioGRID) [PMID 33961781]; STON2 (BioGRID) [PMID 28514442, 33961781]; STX4 (BioGRID) [PMID 34079125]; STX6 (BioGRID) [PMID 34079125]; STX7 (BioGRID) [PMID 34079125]; SYNE4 (BioGRID) [PMID 26186194, 28514442, 33961781]; TASOR (IntAct/BioGRID) [PMID 28514442, 33961781]; TGFA (BioGRID) [PMID 33961781]; TGFBR2 (BioGRID) [PMID 26186194]; TGOLN2 (BioGRID) [PMID 29568061]; TIMM29 (IntAct/BioGRID) [PMID 28514442]; TINF2 (IntAct/BioGRID) [PMID 21044950]; TMEM130 (BioGRID) [PMID 33961781]; TMEM17 (BioGRID) [PMID 26638075]; TMEM216 (BioGRID) [PMID 26638075]; TMEM231 (BioGRID) [PMID 26186194]; TMEM30A (BioGRID) [PMID 26186194, 28514442, 33961781]; TMPRSS13 (BioGRID) [PMID 33961781]; TNFRSF10B (BioGRID) [PMID 26186194]; TNIP2 (BioGRID) [PMID 27609421]; TOP2A (IntAct/BioGRID) [PMID 28514442, 33961781].
FAM131B interacts with TTF2 (IntAct/BioGRID) [PMID 28514442]; UQCRH (IntAct/BioGRID) [PMID 28514442]; UQCRQ (BioGRID) [PMID 33961781]; VPS45 (BioGRID) [PMID 28514442, 33961781]; WWP2 (BioGRID) [PMID 35331737]; YWHAB (BioGRID) [PMID 15324660, 33961781, 36931259]; YWHAE (BioGRID) [PMID 17979178, 31980649, 36931259]; YWHAG (BioGRID/HPRD) [PMID 15324660, 33961781, 36931259]; YWHAH (BioGRID) [PMID 33961781, 36931259]; YWHAQ (BioGRID) [PMID 33961781, 36931259]; YWHAZ (BioGRID) [PMID 36931259]; ZFPL1 (BioGRID) [PMID 34079125]; ZNF785 (BioGRID) [PMID 33961781]; ZNG1C (IntAct/BioGRID) [PMID 28514442, 33961781]; ZRANB1 (BioGRID) [PMID 35944360].